regulation of endodermal cell fate specification
Danio rerio, Gene Ontology annotations

Any process that mediates the specification of a cell into an endoderm cell.

Identifier: GO:0042663
Synonyms: regulation of endoderm cell fate specification
Parent terms: is a regulation of cell fate specification; is a regulation of endodermal cell differentiation
Regulates: regulates endodermal cell fate specification
Child terms with annotated genes: negative regulation of endodermal cell fate specification (5)
Aspect: biological process
Evidence codes: IGI genetic interaction; IMP mutant phenotype

Genes annotated directly (3):
- tbxta (T-box transcription factor Ta): acts upstream of or within, IGI with tbx16 PMID:28658625
- pou5f3 (POU domain, class 5, transcription factor 3): acts upstream of or within, IGI with vox, sox32 PMID:23364327; IGI with sox32 PMID:23364327
- notch1a (notch receptor 1a): acts upstream of or within, IMP PMID:15042699

Further genes annotated to more specific terms (5):
nog1 fgfr1a fgf8a fgf8b fgf17
